Major sperm protein (MSP) domain
Caenorhabditis elegans, WormEnrichr library InterPro Domains 2019

Set type: genes whose proteins contain a domain or belong to a family

Genes (37):
- msp-10 (Major sperm protein 10/36/56/76)
- msp-113 (Major sperm protein 19/31/40/45/50/51/53/59/61/65/81/113/142)
- msp-142 (Major sperm protein 19/31/40/45/50/51/53/59/61/65/81/113/142)
- msp-152 (Major sperm protein 152)
- msp-19 (Major sperm protein 19/31/40/45/50/51/53/59/61/65/81/113/142)
- msp-3 (Major sperm protein 3)
- msp-31 (Major sperm protein 19/31/40/45/50/51/53/59/61/65/81/113/142)
- msp-32 (Major sperm protein 32)
- msp-33 (Major sperm protein 33)
- msp-36 (Major sperm protein 10/36/56/76)
- msp-38 (Major sperm protein 38)
- msp-40 (Major sperm protein 19/31/40/45/50/51/53/59/61/65/81/113/142)
- msp-45 (Major sperm protein 19/31/40/45/50/51/53/59/61/65/81/113/142)
- msp-49 (Major sperm protein 49)
- msp-50 (Major sperm protein 19/31/40/45/50/51/53/59/61/65/81/113/142)
- msp-51 (Major sperm protein 19/31/40/45/50/51/53/59/61/65/81/113/142)
- msp-53 (Major sperm protein 19/31/40/45/50/51/53/59/61/65/81/113/142)
- msp-55 (Major sperm protein 55/57)
- msp-56 (Major sperm protein 10/36/56/76)
- msp-57 (Major sperm protein 55/57)
- msp-59 (Major sperm protein 19/31/40/45/50/51/53/59/61/65/81/113/142)
- msp-63 (Major sperm protein 63)
- msp-64 (Major sperm protein 19/31/40/45/50/51/53/59/61/65/81/113/142)
- msp-65 (Major sperm protein 19/31/40/45/50/51/53/59/61/65/81/113/142)
- msp-76 (Major sperm protein 10/36/56/76)
- msp-77 (Major sperm protein 77/79)
- msp-78 (Major sperm protein 78)
- msp-79 (Major sperm protein 77/79)
- msp-81 (Major Sperm Protein)
- ssp-10 (Sperm-specific class P protein 10)
- ssp-11 (Sperm-specific class P protein 9/11)
- ssp-16 (Sperm-specific class P protein 16)
- ssp-19 (Sperm-specific class P protein 19)
- ssp-31 (Sperm-specific class P protein 31)
- ssp-32 (Sperm-specific class P protein 32)
- ssp-34 (Sperm-specific class P protein 34)
- ssp-9 (Sperm-specific class P protein 9/11)
